primary neural tube formation
Homo sapiens, Harmonizome dataset GO Biological Process Annotations 2023

Link: http://amigo.geneontology.org/amigo/term/GO_0014020
Set type: biological process
Association: gene-biological process associations from curated gene annotations
Measurement: association by literature curation

Genes (29):
- BBS4 (Bardet-Biedl syndrome 4)
- BCL10 (BCL10 immune signaling adaptor)
- CELSR1 (cadherin EGF LAG seven-pass G-type receptor 1)
- COBL (cordon-bleu WH2 repeat protein)
- CSRP3 (cysteine and glycine rich protein 3)
- DEAF1 (DEAF1 transcription factor)
- DVL2 (dishevelled segment polarity protein 2)
- DYNLL1 (dynein light chain LC8-type 1)
- FUZ (fuzzy planar cell polarity protein)
- GRHL2 (grainyhead like transcription factor 2)
- GRHL3 (grainyhead like transcription factor 3)
- IFT122 (intraflagellar transport 122)
- LRP2 (LDL receptor related protein 2)
- MTHFD1 (methylenetetrahydrofolate dehydrogenase, cyclohydrolase and formyltetrahydrofolate synthetase 1)
- MTHFD1L (methylenetetrahydrofolate dehydrogenase (NADP+ dependent) 1 like)
- MTHFR (methylenetetrahydrofolate reductase)
- PAX2 (paired box 2)
- PHACTR4 (phosphatase and actin regulator 4)
- PLXNB2 (plexin B2)
- PRICKLE1 (prickle planar cell polarity protein 1)
- SCRIB (scribble planar cell polarity protein)
- SEMA4C (semaphorin 4C)
- SKI (SKI proto-oncogene)
- STIL (STIL centriolar assembly protein)
- TGFB1 (transforming growth factor beta 1)
- TGFB2 (transforming growth factor beta 2)
- TSC2 (TSC complex subunit 2)
- VANGL2 (VANGL planar cell polarity protein 2)
- VASP (vasodilator stimulated phosphoprotein)
